Set: hyp7(WBbt:0004151)
Species: Caenorhabditis elegans
Database: WormEnrichr library Anatomic Associations WormBase 2018
Set type: genes associated with an anatomical structure

Genes (21):
egl-17, let-765, vang-1, eor-2, egl-18, smp-1, vav-1, sel-2, sur-2, chw-1, eor-1, eps-8, alx-1, lin-36, ect-2, lin-12, plx-1, cki-2, ddb-1, daf-12, eff-1
